Intracranial Hypertension
Homo sapiens, Enrichr library Rare Diseases GeneRIF ARCHS4 Predictions

Set type: genes associated with a disease
Resource: https://www.ncbi.nlm.nih.gov/gene/about-generif

Genes (200):
ZDHHC5 STAT6 MOGS C1QC GAK COL18A1 PPARD ARAP1 PLEKHO2 ANPEP RIPK1 PNPLA6 PSAP NINJ1 CREG1 PFKFB3 SNX9 SLC15A3 NUCB1 USF2 SELENOP CERS2 SLC39A7 ARHGAP31 DRAM1
MGLL ENG IGF2R ARHGEF2 SIRPA HEXB MAPKAPK2 LRP1 AGPAT3 CHMP4B APH1A TNIP1 C4A EMILIN2 ABCD1 INF2 UPF1 TGFBR2 PDGFB EHD1 MAN2B1 TJP2 RAPGEF1 TPCN1 TNS3
TEP1 PLXND1 C2 NOMO1 SIGLEC1 LAMB2 MVP TBC1D9B CSF1R TTYH3 FNDC3B HDLBP CHPF2 TNS2 RASSF4 TFE3 P4HB TSPAN9 SERPINA1 C1S FOSL2 HNMT ZC3H12A RNF19B MGAT1
LHFPL2 ALDH4A1 ASGR2 CD68 BCL3 LRRC32 C3 OGFR GLUD1 TPP1 SOCS3 STAT3 ECE1 PLEKHM2 TNFRSF1A SUPT6H SERPING1 LRP10 TBC1D2B CXCL16 ANXA11 GNAI2 FCGRT SPSB1 SELENON
TOM1 LASP1 DNM2 WDR1 CTSD RRBP1 TMBIM1 SERPINF2 EPAS1 ZSWIM8 CIC CDC42BPB EHBP1L1 SLC38A10 INPPL1 NFE2L1 GNS PICALM TIMP2 NECTIN2 RAB5C TAOK2 FURIN CLCN7 ANO6
TICAM1 SEC61A1 MMP14 GASK1B C1RL A2M GAA GRN NR1H4 LAMP1 CTSB TLN1 CTSZ SLC39A14 EPHX1 TMEM127 RXRA CEBPD ZC3H7B METRNL CD81 FAM20C CFB TRIM25 ITGB5
PXDC1 DENND5A TNS1 MGAT4B SDF4 MYO9B ARHGEF10L SRC H6PD APLP2 KHNYN OAF SBNO2 ISY1-RAB43 SEC16B NAGLU WDR81 GSN NBL1 PACSIN2 SPHK1 SLCO2B1 GRINA TMEM63B SURF4
CYP27A1 MINK1 CYFIP1 PPP1R12C STOM CEBPB MYH9 TGOLN2 IL13RA1 ICAM1 SNX33 MOB3C SQOR ATRN NDST1 ACSL1 NID1 SLC12A4 NOMO2 CTDSP1 CTSA C1R PLXNB2 CAPNS1 ARHGEF11
